idiopathic juvenile osteoporosis
Homo sapiens, Rat Genome Database disease ontology annotations

An osteoporosis with no known cause that is characterized by pain in the back and extremities, walking difficulties, multiple fractures, and radiological evidence of osteoporosis.

Identifier: DOID:12559
Synonyms: childhood-onset primary osteoporosis; idiopathic osteoporosis; juvenile osteoporosis; juvenile primary osteoporosis
Parent terms: is a osteoporosis
Evidence codes: IAGP association of genotype and phenotype; ISS sequence or structural similarity

Genes annotated directly (2):
- LRP5 (LDL receptor related protein 5): IAGP PMID:22487062
- MTNR1A (melatonin receptor 1A): ISS from MouseDO
